Organism: Candida albicans SC5314
Source: Gene Ontology annotations
Aspect: biological process
Evidence codes: IBA biological aspect of ancestor; IEA electronic annotation; IMP mutant phenotype

Genes annotated directly (6):
- SLA1 (cytoskeletal protein-binding protein): acts upstream of or within, IMP PMID:20383711 | involved in, IBA
- CAALFM_CR00600CA (uncharacterized protein): involved in, IBA
- MYO5 (myosin 5): acts upstream of or within, IEA
- PRK1 (serine/threonine protein kinase): involved in, IBA
- AKL1 (serine/threonine protein kinase): involved in, IBA
- WAL1 (actin-binding protein): acts upstream of or within, IEA

GO term: actin cortical patch assembly
Assembly of an actin cortical patch, a discrete actin-containing structure found at the plasma membrane of fungal cells.
Identifier: GO:0000147
Parent terms: is a cellular component assembly; is a cortical actin cytoskeleton organization; is a actin cortical patch organization
